MicroRNA MIR486 family (MIR486)
Homo sapiens, HGNC gene groups

References: PMID:19475450.

Identifier: HGNC group 1790
Parent terms: subgroup of MicroRNAs (MIR)

Members (2):
- MIR486-2 (microRNA 486-2)
- MIR486-1 (microRNA 486-1)
